GO term: calcium-dependent self proteolysis
Species: Gallus gallus
Database: Gene Ontology annotations
Description: The calcium-dependent hydrolysis of proteins into smaller polypeptides and/or amino acids by cleavage of their own peptide bonds.
Identifier: GO:1990092
Parent terms: is a self proteolysis
Aspect: biological process
Evidence codes: IEA electronic annotation; ISS sequence or structural similarity

Genes annotated directly (1):
- CAPN3 (calpain 3): involved in, IEA; ISS
